eukaryotic translation initiation factor 3 complex
Drosophila melanogaster, Gene Ontology annotations

A complex of several polypeptides that plays at least two important roles in protein synthesis: First, eIF3 binds to the 40S ribosome and facilitates loading of the Met-tRNA/eIF2.GTP ternary complex to form the 43S preinitiation complex. Subsequently, eIF3 apparently assists eIF4 in recruiting mRNAs to the 43S complex. The eIF3 complex contains five conserved core subunits, and may contain several additional proteins; the non-core subunits are thought to mediate association of the complex with specific sets of mRNAs.

Identifier: GO:0005852
Synonyms: eIF-3; eIF3
Parent terms: is a protein-containing complex; part of cytoplasm
Child terms with annotated genes: eukaryotic translation initiation factor 3 complex, eIF3e (2); eukaryotic translation initiation factor 3 complex, eIF3m (5)
Aspect: cellular component
Evidence codes: IBA biological aspect of ancestor; IDA direct assay; IEA electronic annotation; ISS sequence or structural similarity

Genes annotated directly (12):
- eIF3a (eukaryotic translation initiation factor 3 subunit a): part of, IEA; ISS; ISS PMID:10908586
- eIF3b (eukaryotic translation initiation factor 3 subunit b): part of, IEA; ISS; IBA; ISS PMID:10908586
- eIF3c (eukaryotic translation initiation factor 3 subunit c): part of, IEA; IBA; ISS PMID:10908586
- eIF3d1 (eukaryotic translation initiation factor 3 subunit d1): part of, IDA PMID:18797514; IEA; IBA; ISS PMID:10908586
- eIF3e (eukaryotic translation initiation factor 3 subunit e): part of, IEA; ISS PMID:10375641
- eIF3f1 (eukaryotic translation initiation factor 3 subunit f1): part of, IEA; ISS
- eIF3f2 (eukaryotic translation initiation factor 3 subunit f2): part of, IEA; ISS PMID:10908586
- eIF3g1 (eukaryotic translation initiation factor 3 subunit g1): part of, IEA; IBA; ISS PMID:10908586
- eIF3g2 (eukaryotic translation initiation factor 3 subunit g2): part of, IEA; IBA; ISS PMID:10908586
- eIF3h (eukaryotic translation initiation factor 3 subunit h): part of, IEA; IBA; ISS PMID:10908586
- eIF3i (eukaryotic translation initiation factor 3 subunit i): part of, IEA; ISS PMID:10908586
- eIF3j (eukaryotic translation initiation factor 3 subunit j): part of, IDA PMID:17392269; IEA; IBA; ISS PMID:10908586

Genes annotated directly: part of, IEA; ISS; IBA (4):
- eIF3d2 (eukaryotic translation initiation factor 3 subunit d2)
- eIF3m (eukaryotic translation initiation factor 3 subunit m)
- eIF3l (eukaryotic translation initiation factor 3 subunit l)
- eIF3k (eukaryotic translation initiation factor 3 subunit k)
